Organism: Bos taurus
Source: Gene Ontology annotations
Aspect: biological process
Evidence codes: IEA electronic annotation; ISS sequence or structural similarity

Genes annotated directly (2):
- GTPBP1 (GTP binding protein 1): involved in, ISS; IEA
- PELO: involved in, IEA

Further genes annotated to more specific terms (32):
- ARMC5 (armadillo repeat containing 5)
- DIS3 (DIS3 homolog, exosome endoribonuclease and 3'-5' exoribonuclease)
- DXO (decapping exoribonuclease)
- EXOSC10 (exosome component 10)
- EXOSC2 (exosome component 2)
- EXOSC3 (exosome component 3)
- EXOSC4 (exosome component 4)
- EXOSC5 (exosome component 5)
- EXOSC8 (exosome component 8)
- EXOSC9 (exosome component 9)
- HNRNPM (heterogeneous nuclear ribonucleoprotein M)
- INTS1 (integrator complex subunit 1)
- INTS11 (integrator complex subunit 11)
- INTS12 (integrator complex subunit 12)
- INTS13 (integrator complex subunit 13)
- INTS14 (integrator complex subunit 14)
- INTS15 (integrator complex subunit 15)
- INTS3 (integrator complex subunit 3)
- INTS4 (integrator complex subunit 4)
- INTS6 (integrator complex subunit 6)
- INTS7 (integrator complex subunit 7)
- INTS9 (integrator complex subunit 9)
- MAGOH (mago homolog, exon junction complex subunit)
- MAGOHB (mago homolog B, exon junction complex subunit)
- PABPC1L (poly(A) binding protein cytoplasmic 1 like)
- PPP2CA (protein phosphatase 2 catalytic subunit alpha)
- REXO2 (RNA exonuclease 2)
- SUPV3L1 (Suv3 like RNA helicase)
- TRNT1 (tRNA nucleotidyl transferase 1)
- WDR82 (WD repeat domain 82)
- ZC3H4 (zinc finger CCCH-type containing 4)
- ZCCHC7 (zinc finger CCHC-type containing 7)

GO term: RNA surveillance
A process that identifies and degrades defective or aberrant RNAs.
Identifier: GO:0071025
Synonyms: aberrant RNA catabolic process; RNA quality control
Parent terms: is a RNA catabolic process
Child terms with annotated genes: cytoplasmic RNA surveillance (2); nuclear RNA surveillance (29); tRNA surveillance (6)
